microRNA set: Glycolysis / Gluconeogenesis
Species: Mus musculus
Database: miEAA, KEGG mature

microRNAs (89):
- mmu-miR-466o-5p
- mmu-miR-26a-5p
- mmu-miR-19b-3p
- mmu-miR-1190
- mmu-miR-883a-5p
- mmu-miR-297c-5p
- mmu-miR-139-5p
- mmu-miR-539-5p
- mmu-miR-149-5p
- mmu-miR-1192
- mmu-miR-3071-5p
- mmu-miR-15a-5p
- mmu-miR-30d-5p
- mmu-miR-1188-5p
- mmu-miR-466i-5p
- mmu-miR-466d-5p
- mmu-miR-706
- mmu-miR-410-3p
- mmu-miR-324-3p
- mmu-miR-1195
- mmu-miR-669d-5p
- mmu-miR-129-1-3p
- mmu-miR-467f
- mmu-miR-181a-5p
- mmu-miR-466q
- mmu-miR-495-3p
- mmu-miR-297a-5p
- mmu-miR-129-2-3p
- mmu-miR-709
- mmu-miR-466l-5p
- mmu-miR-344d-3p
- mmu-miR-466k
- mmu-miR-582-3p
- mmu-miR-541-5p
- mmu-miR-5121
- mmu-miR-384-5p
- mmu-miR-665-3p
- mmu-miR-24-3p
- mmu-miR-30c-5p
- mmu-miR-758-3p
- mmu-miR-377-3p
- mmu-miR-34b-3p
- mmu-miR-5119
- mmu-miR-804
- mmu-miR-466n-3p
- mmu-miR-3473c
- mmu-miR-1969
- mmu-miR-449a-3p
- mmu-miR-342-3p
- mmu-miR-329-3p
- mmu-miR-218-5p
- mmu-miR-384-3p
- mmu-miR-466f-3p
- mmu-miR-669c-3p
- mmu-miR-339-5p
- mmu-miR-1896
- mmu-miR-9-5p
- mmu-miR-181b-5p
- mmu-miR-34b-5p
- mmu-miR-717
- mmu-miR-7001-3p
- mmu-miR-10b-5p
- mmu-miR-127-3p
- mmu-miR-297b-5p
- mmu-miR-546
- mmu-miR-362-5p
- mmu-miR-30e-5p
- mmu-miR-466b-5p
- mmu-miR-301b-3p
- mmu-miR-344e-3p
- mmu-miR-3089-5p
- mmu-miR-466o-3p
- mmu-miR-431-5p
- mmu-miR-30b-5p
- mmu-miR-362-3p
- mmu-miR-1983
- mmu-miR-10a-5p
- mmu-miR-3967
- mmu-miR-208a-5p
- mmu-miR-466c-5p
- mmu-miR-30a-5p
- mmu-miR-599
- mmu-miR-122-5p
- mmu-miR-466m-3p
- mmu-miR-412-3p
- mmu-miR-466i-3p
- mmu-miR-1970
- mmu-miR-466l-3p
- mmu-miR-669e-5p
